non-syndromic X-linked intellectual disability
Danio rerio, Alliance of Genome Resources disease annotations

A non-syndromic intellectual disability characterized by a X-linked inheritance pattern.

Identifier: DOID:0050776
Synonyms: X-linked non-specific mental retardation
Parent terms: is a non-syndromic intellectual disability; is a X-Linked Intellectual Developmental Disorders
Child terms with annotated genes: non-syndromic X-linked intellectual developmental disorder 111 (1); non-syndromic X-linked intellectual disability 106 (2); non-syndromic X-linked intellectual disability 104 (1); non-syndromic X-linked intellectual disability 19 (2); non-syndromic X-linked intellectual disability 103 (1); non-syndromic X-linked intellectual disability ARX-related (2); non-syndromic X-linked intellectual disability 21 (2); non-syndromic X-linked intellectual disability 58 (1); non-syndromic X-linked intellectual disability 99 (1); non-syndromic X-linked intellectual disability 50 (2); non-syndromic X-linked intellectual disability 9 (1); non-syndromic X-linked intellectual disability 96 (2); non-syndromic X-linked intellectual disability 105 (1); non-syndromic X-linked intellectual disability 1 (2); non-syndromic X-linked intellectual disability 100 (1); non-syndromic X-linked intellectual disability 90 (1); non-syndromic X-linked intellectual disability 98 (2); non-syndromic X-linked intellectual disability 93 (1); non-syndromic X-linked intellectual disability 97 (1); non-syndromic X-linked intellectual disability 101 (1); non-syndromic X-linked intellectual disability 63 (4); non-syndromic X-linked intellectual disability 107 (1); non-syndromic X-linked intellectual disability 41 (1); non-syndromic X-linked intellectual disability 72 (2)
Evidence codes: IEA electronic annotation

Associated genes (14):
- fgd1 (FYVE, RhoGEF and PH domain containing 1): implicated via orthology, IEA based on FGD1 (Hsa)
- fgf13a (fibroblast growth factor 13a): implicated via orthology, IEA based on FGF13 (Hsa)
- cstf2 (cleavage stimulation factor subunit 2): implicated via orthology, IEA based on CSTF2 (Hsa)
- ftsj1 (FtsJ RNA 2'-O-methyltransferase 1): implicated via orthology, IEA based on TRM7 (Sce)
- acsl4a (acyl-CoA synthetase long chain family member 4a): implicated via orthology, IEA based on Acsl (Dme)
- arxa (aristaless related homeobox a): implicated via orthology, IEA based on alr-1 (Cel)
- fgf13b (fibroblast growth factor 13b): implicated via orthology, IEA based on FGF13 (Hsa)
- acsl3b (acyl-CoA synthetase long chain family member 3b): implicated via orthology, IEA based on Acsl (Dme)
- acsl3a (acyl-CoA synthetase long chain family member 3a): implicated via orthology, IEA based on Acsl (Dme)
- iqsec2b (IQ motif and Sec7 domain ArfGEF 2b): implicated via orthology, IEA based on Iqsec2 (Mmu)
- gdi1 (GDP dissociation inhibitor 1): implicated via orthology, IEA based on GDI1 (Hsa), Gdi1 (Mmu)
- srpk3 (SRSF protein kinase 3): implicated via orthology, IEA based on SRPK3 (Hsa)
- dlg3 (discs large MAGUK scaffold protein 3): implicated via orthology, IEA based on Dlg3 (Mmu)
- si:ch211-225b11.4 (si:ch211-225b11.4): implicated via orthology, IEA based on TRM732 (Sce)

Further genes annotated to more specific terms (27):
- il1rapl1b (interleukin 1 receptor accessory protein like 1b)
- kif4 (kinesin family member 4)
- znf711 (ZFX family zinc finger ZNF711)
- syn1 (synapsin I)
- rab39ba (RAB39B, member RAS oncogene family a)
- brwd3 (bromodomain and WD repeat domain containing 3)
- arxb (aristaless related homeobox b)
- nexmifb (neurite extension and migration factor b)
- slitrk2 (SLIT and NTRK-like family, member 2)
- klhl15 (kelch like family member 15)
- tspan7 (tetraspanin 7)
- sypb (synaptophysin b)
- steep1 (STING1 ER exit protein 1)
- rab39bb (RAB39B, member RAS oncogene family b)
- il1rapl1a (interleukin 1 receptor accessory protein like 1a)
- mid2 (midline 2)
- ogt.2 (O-linked N-acetylglucosamine (GlcNAc) transferase, tandem duplicate 2)
- sypa (synaptophysin a)
- ogt.1 (O-linked N-acetylglucosamine (GlcNAc) transferase, tandem duplicate 1)
- rps6ka3b (ribosomal protein S6 kinase A3b)
- nexmifa (neurite extension and migration factor a)
- frmpd4 (FERM and PDZ domain containing 4)
- rps6ka3a (ribosomal protein S6 kinase A3a)
- usp9 (ubiquitin specific peptidase 9)
- huwe1 (HECT, UBA and WWE domain containing E3 ubiquitin protein ligase 1)
- acsl4b (acyl-CoA synthetase long chain family member 4b)
- usp22 (ubiquitin specific peptidase 22)
